ICD10:E11
Homo sapiens, DISEASES (Jensen lab), knowledge channel; confidence from 1 to 5

Genes annotated directly: confidence 4, AmyCo (4):
APCS HSPG2 IAPP APOE
